JUND (part 2 of 4)
Homo sapiens, Harmonizome dataset ENCODE Transcription Factor Targets

jun D proto-oncogene. The protein encoded by this intronless gene is a member of the JUN family, and a functional component of the AP1 transcription factor complex. This protein has been proposed to protect cells from p53-dependent senescence and apoptosis. Alternative translation initiation site usage results in the production of different isoforms (PMID:12105216). [provided by RefSeq, Nov 2013] (NCBI Entrez Gene Database, 3727)

Link: http://www.ncbi.nlm.nih.gov/gene/3727
Set type: transcription factor
Association: target gene-transcription factor associations by binding of transcription factor near transcription start site of gene
Measurement: transcription factor DNA-binding by ChIP-seq

Genes, continued:
COG1 COG2 COG3 COG4 COG5 COG6 COG7 COG8 COIL COL11A1 COL12A1 COL13A1 COL14A1 COL15A1 COL16A1 COL18A1 COL19A1 COL1A1 COL1A2 COL20A1 COL21A1 COL22A1 COL23A1 COL24A1 COL25A1
COL26A1 COL27A1 COL2A1 COL3A1 COL4A1 COL4A2 COL4A3 COL4A4 COL4A5 COL4A6 COL5A1 COL5A2 COL5A3 COL6A1 COL6A2 COL6A3 COL6A4P1 COL6A5 COL7A1 COL8A1 COL8A2 COL9A2 COL9A3 COLCA1 COLEC11
COLEC12 COLGALT1 COLGALT2 COLQ COMMD1 COMMD10 COMMD2 COMMD3 COMMD3-BMI1 COMMD4 COMMD5 COMMD6 COMMD7 COMMD8 COMMD9 COMT COMTD1 COPA COPB1 COPB2 COPE COPG1 COPG2 COPRS COPS2
COPS3 COPS4 COPS5 COPS6 COPS7A COPS7B COPS8 COPS9 COPZ1 COPZ2 COQ10A COQ10B COQ2 COQ3 COQ4 COQ5 COQ6 COQ7 COQ8A COQ8B COQ9 CORIN CORO1A CORO1B CORO1C
CORO2A CORO2B CORO6 CORO7 CORO7-PAM16 COTL1 COX10 COX11 COX14 COX15 COX16 COX17 COX18 COX19 COX20 COX4I1 COX5A COX5B COX6A1 COX6B1 COX6C COX7A2 COX7A2L COX7B COX7C
COX8A COX8C COXFA4 COXFA4L2 COXFA4L3 CP CPA1 CPA4 CPA5 CPA6 CPAMD8 CPAP CPD CPE CPEB1 CPEB2 CPEB3 CPEB4 CPED1 CPLANE1 CPLX1 CPLX2 CPLX3 CPNE1 CPNE2
CPNE3 CPNE4 CPNE5 CPNE7 CPNE8 CPNE9 CPOX CPPED1 CPQ CPS1 CPSF1 CPSF2 CPSF3 CPSF4 CPSF4L CPSF6 CPSF7 CPT1A CPT1C CPT2 CPTP CPVL CPXCR1 CPXM1 CPZ
CR1 CR1L CR2 CRABP1 CRABP2 CRACDL CRACR2A CRACR2B CRADD CRAMP1 CRAT CRB1 CRB2 CRB3 CRBN CRCP CREB1 CREB3 CREB3L1 CREB3L2 CREB3L3 CREB3L4 CREB5 CREBBP CREBL2
CREBRF CREBZF CREG1 CREG2 CRELD1 CRELD2 CREM CRH CRHBP CRHR2 CRIM1 CRIP1 CRIP2 CRIP3 CRIPT CRISPLD1 CRISPLD2 CRK CRKL CRLF2 CRLF3 CRLS1 CRMA CRMP1 CRNDE
CROCC CROCCP3 CROT CRPPA CRTAM CRTAP CRTC1 CRTC2 CRTC3 CRX CRY1 CRY2 CRYAA CRYAB CRYBA2 CRYBB1 CRYBB2P1 CRYBG1 CRYGC CRYGN CRYL1 CRYM CRYZ CRYZL1 CS
CSAD CSAG1 CSDC2 CSDE1 CSE1L CSF1 CSF1R CSF2RA CSF2RB CSF3 CSF3R CSGALNACT1 CSGALNACT2 CSHL1 CSK CSKMT CSMD1 CSMD2 CSMD3 CSN3 CSNK1A1 CSNK1A1P1 CSNK1D CSNK1E CSNK1G1
CSNK1G2 CSNK1G3 CSNK2A1 CSNK2A2 CSNK2A3 CSPG4 CSPP1 CSRNP1 CSRNP2 CSRP1 CSRP2 CST1 CST13P CST3 CST4 CST6 CST7 CST9 CSTA CSTB CSTF1 CSTF2 CSTF2T CSTF3 CSTL1
CSTPP1 CT45A6 CT55 CT62 CTAGE1 CTAGE15 CTAGE4 CTAGE6 CTAGE7P CTAGE9 CTBP1 CTBP1-DT CTBP2 CTBS CTC1 CTCF CTCFL CTDNEP1 CTDP1 CTDSP1 CTDSP2 CTDSPL CTDSPL2 CTF1 CTH
CTHRC1 CTIF CTLA4 CTNNA1 CTNNA2 CTNNA3 CTNNAL1 CTNNB1 CTNNBIP1 CTNNBL1 CTNND1 CTNND2 CTNS CTPS1 CTPS2 CTR9 CTRB1 CTSA CTSB CTSC CTSD CTSE CTSF CTSG CTSH
CTSK CTSL CTSL3P CTSO CTSV CTSZ CTTN CTTNBP2 CTTNBP2NL CTU1 CTU2 CTXN1 CTXN2 CUEDC1 CUEDC2 CUL1 CUL2 CUL3 CUL4A CUL4B CUL5 CUL7 CUL9 CUTA CUTC
CUX1 CUX2 CUZD1 CWC15 CWC22 CWC25 CWC27 CWF19L1 CWF19L2 CWH43 CX3CL1 CXADR CXCL1 CXCL10 CXCL11 CXCL12 CXCL14 CXCL17 CXCL2 CXCL3 CXCL5 CXCL6 CXCL8 CXCL9 CXCR1
CXCR3 CXCR4 CXorf38 CXorf58 CXorf65 CXorf66 CXXC1 CXXC1P1 CXXC4 CXXC5 CYB561 CYB561A3 CYB561D1 CYB561D2 CYB5A CYB5B CYB5D1 CYB5D2 CYB5R1 CYB5R2 CYB5R3 CYB5R4 CYB5R5 CYBA CYBB
CYBC1 CYBRD1 CYC1 CYCS CYFIP1 CYFIP2 CYGB CYLD CYP11A1 CYP17A1 CYP1A1 CYP1B1 CYP1B1-AS1 CYP20A1 CYP24A1 CYP26A1 CYP26B1 CYP26C1 CYP27A1 CYP27B1 CYP2A13 CYP2A6 CYP2B6 CYP2G1P CYP2R1
CYP2S1 CYP2U1 CYP39A1 CYP3A43 CYP3A5 CYP46A1 CYP4F11 CYP4F12 CYP4F3 CYP4F30P CYP4V2 CYP4Z2P CYP51A1 CYP7B1 CYREN CYRIA CYRIB CYS1 CYSRT1 CYSTM1 CYTH1 CYTH2 CYTH3 CYTH4 CYTIP
CYTL1 CYTOR CYYR1 CZIB D2HGDH DAAM1 DAAM2 DAB1 DAB2 DAB2IP DACT1 DACT3 DAD1 DAG1 DAGLA DAGLB DALRD3 DANCR DAP DAP3 DAPK1 DAPK2 DAPK3 DAPP1 DARS1
DARS2 DAW1 DAZAP1 DAZAP2 DBF4 DBF4B DBH DBI DBIL5P DBN1 DBNDD1 DBNDD2 DBNL DBP DBR1 DBT DCAF10 DCAF11 DCAF12 DCAF12L2 DCAF13 DCAF15 DCAF16 DCAF17 DCAF4
DCAF4L2 DCAF5 DCAF6 DCAF7 DCAF8 DCAKD DCANP1 DCBLD1 DCBLD2 DCC DCDC1 DCDC2 DCDC2B DCHS1 DCHS2 DCK DCLK1 DCLK2 DCLRE1A DCLRE1B DCLRE1C DCP1A DCP1B DCP2 DCPH1
DCPS DCSTAMP DCT DCTD DCTN1 DCTN2 DCTN3 DCTN4 DCTN5 DCTN6 DCTPP1 DCUN1D1 DCUN1D2 DCUN1D3 DCUN1D4 DCUN1D5 DCX DCXR DDA1 DDAH1 DDAH2 DDB1 DDB2 DDC DDHD1
DDHD2 DDI2 DDIAS DDIT3 DDIT4 DDN DDO DDOST DDR1 DDR2 DDRGK1 DDT DDTL DDX1 DDX10 DDX11 DDX11L1 DDX11L10 DDX11L2 DDX11L9 DDX12P DDX17 DDX18 DDX19A DDX19B
DDX20 DDX21 DDX23 DDX24 DDX25 DDX27 DDX28 DDX31 DDX39A DDX39B DDX3X DDX3Y DDX41 DDX42 DDX46 DDX47 DDX49 DDX5 DDX50 DDX51 DDX52 DDX53 DDX54 DDX55 DDX56
DDX59 DDX6 DDX60 DDX60L DEAF1 DECR1 DECR2 DEDD DEDD2 DEF6 DEF8 DEFB110 DEFB116 DEFB119 DEFB128 DEFB132 DEFB133 DEFB135 DEFB4A DEGS1 DEK DELE1 DEMA1 DENND10 DENND10P1
DENND1A DENND1B DENND1C DENND2C DENND2D DENND3 DENND4A DENND4B DENND5A DENND5B DENND6A DENND6B DENR DEPDC1 DEPDC1B DEPDC4 DEPDC5 DEPDC7 DEPP1 DEPTOR DERA DERL1 DERL2 DERL3 DES
DESI1 DESI2 DET1 DEUP1 DEXI DFFA DFFB DGAT1 DGAT2 DGAT2L6 DGCR2 DGCR5 DGCR6 DGCR6L DGCR8 DGKA DGKB DGKD DGKE DGKG DGKH DGKI DGKK DGKQ DGKZ
DGLUCY DGUOK DHCR24 DHCR7 DHDDS DHDH DHFR DHFR2 DHODH DHPS DHRS1 DHRS11 DHRS12 DHRS13 DHRS2 DHRS3 DHRS4 DHRS4-AS1 DHRS4L1 DHRS4L2 DHRS7 DHRS7B DHRSX DHTKD1 DHX15
DHX16 DHX29 DHX30 DHX32 DHX33 DHX34 DHX35 DHX36 DHX37 DHX38 DHX40 DHX57 DHX58 DHX8 DHX9 DIABLO DIAPH1 DIAPH2 DIAPH3 DICER1 DICER1-AS1 DIDO1 DIMT1 DIO3 DIP2A
DIP2B DIPK1A DIPK1B DIPK1C DIPK2A DIRAS1 DIRAS2 DIRAS3 DIRC1 DIRC3 DIS3 DIS3L DIS3L2 DISC1 DISP1 DISP2 DIXDC1 DKC1 DKFZP434A062 DKFZP434J0226 DKFZp451B082 DKK1 DKK2 DKK3 DKKL1
DLAT DLD DLEC1 DLEU1 DLEU2 DLEU7 DLG1 DLG2 DLG4 DLG5 DLGAP1 DLGAP3 DLGAP5 DLK2 DLL1 DLL3 DLL4 DLST DLX1 DLX2 DLX3 DLX4 DLX5 DLX6 DMAC2
DMAC2L DMAP1 DMBT1 DMBX1 DMC1 DMKN DMP1 DMPK DMRT1 DMRT3 DMRTA1 DMRTA2 DMRTB1 DMRTC2 DMTF1 DMTN DMWD DMXL1 DMXL2 DNA2 DNAAF1 DNAAF11 DNAAF19 DNAAF2 DNAAF3
DNAAF4-CCPG1 DNAAF5 DNAAF8 DNAAF9 DNAH1 DNAH10 DNAH11 DNAH12 DNAH14 DNAH3 DNAH7 DNAH8 DNAI1 DNAI7 DNAJA1 DNAJA2 DNAJA3 DNAJA4 DNAJB1 DNAJB11 DNAJB12 DNAJB13 DNAJB14 DNAJB2 DNAJB3P
DNAJB4 DNAJB5 DNAJB6 DNAJB8 DNAJB8-AS1 DNAJB9 DNAJC1 DNAJC10 DNAJC11 DNAJC12 DNAJC13 DNAJC14 DNAJC15 DNAJC16 DNAJC17 DNAJC18 DNAJC19 DNAJC2 DNAJC21 DNAJC22 DNAJC24 DNAJC25 DNAJC25-GNG10 DNAJC27 DNAJC27-AS1
DNAJC28 DNAJC3 DNAJC30 DNAJC4 DNAJC5 DNAJC5B DNAJC6 DNAJC7 DNAJC8 DNAJC9 DNAJC9-AS1 DNAL1 DNAL4 DNALI1 DNASE1 DNASE1L1 DNASE1L2 DNASE1L3 DNASE2 DND1 DNER DNHD1 DNLZ DNM1 DNM1L
DNM1P41 DNM1P46 DNM2 DNM3 DNM3OS DNMBP DNMBP-AS1 DNMT1 DNMT3A DNMT3B DNPEP DNPH1 DNTTIP1 DNTTIP2 DOC2A DOC2B DOC2GP DOCK1 DOCK11 DOCK2 DOCK3 DOCK4 DOCK5 DOCK6 DOCK7
DOCK8 DOCK8-AS1 DOCK9 DOHH DOK1 DOK2 DOK3 DOK4 DOK6 DOLK DOLPP1 DONSON DOP1A DORIP1 DOT1L DPAGT1 DPCD DPEP3 DPF1 DPF2 DPF3 DPH1 DPH2 DPH3 DPH5
DPH6 DPH7 DPM1 DPM2 DPM3 DPP3 DPP4 DPP7 DPP8 DPP9 DPPA4 DPY19L1 DPY19L2 DPY19L2P1 DPY19L2P2 DPY19L2P3 DPY19L2P4 DPY19L3 DPY19L4 DPY30 DPYD DPYSL2 DPYSL4 DPYSL5 DQX1
DR1 DRAM1 DRAM2 DRAP1 DRAXIN DRC1 DRC10 DRC12 DRC2 DRC3 DRC4 DRC7 DRC8 DRC9 DRD1 DRD2 DRD3 DRD4 DRD5 DRG1 DRG2 DROSHA DSC2 DSC3 DSCAM
DSCAM-AS1 DSCC1 DSCR4 DSCR8 DSCR9 DSE DSEL DSG2 DSN1 DSP DSPP DST DSTN DSTYK DTD1 DTD2 DTL DTNA DTNB DTNBP1 DTWD1 DTWD2 DTX1 DTX2 DTX3
DTX3L DTX4 DTYMK DUOX1 DUOXA1 DUS1L DUS2 DUS3L DUS4L DUSP1 DUSP10 DUSP11 DUSP12 DUSP13B DUSP14 DUSP15 DUSP16 DUSP18 DUSP19 DUSP2 DUSP21 DUSP22 DUSP23 DUSP26 DUSP28
DUSP29 DUSP3 DUSP4 DUSP5 DUSP5P1 DUSP6 DUSP7 DUSP8 DUSP9 DUT DUX4 DUX4L2 DUX4L3 DUX4L4 DUX4L5 DUX4L6 DUX4L7 DUX4L8 DVL1 DVL2 DVL3 DXO DYDC1 DYDC2 DYM
DYNC1H1 DYNC1I1 DYNC1I2 DYNC1LI1 DYNC1LI2 DYNC2H1 DYNC2LI1 DYNLL1 DYNLL2 DYNLRB1 DYNLRB2 DYNLT1 DYNLT3 DYRK1A DYRK1B DYRK2 DYRK3 DYSF DZANK1 DZIP1 DZIP1L DZIP3 E2F1 E2F2 E2F3
E2F4 E2F5 E2F6 E2F7 E2F8 E4F1 EAF1 EAF2 EAPP EARS2 EBAG9 EBF1 EBF2 EBF3 EBF4 EBI3 EBNA1BP2 EBP EBPL ECD ECE1 ECE2 ECEL1 ECEL1P2 ECH1
ECHDC1 ECHDC2 ECHDC3 ECHS1 ECI1 ECI2 ECM1 ECPAS ECSIT ECT2L EDA EDA2R EDARADD EDC3 EDC4 EDEM1 EDEM2 EDEM3 EDF1 EDIL3 EDN1 EDN2 EDN3 EDRF1 EEA1
EED EEF1A1 EEF1A2 EEF1AKMT1 EEF1AKMT2 EEF1AKMT3 EEF1B2 EEF1D EEF1DP3 EEF1E1 EEF1E1-BLOC1S5 EEF1G EEF2 EEF2K EEF2KMT EEFSEC EEIG1 EEIG2 EEPD1 EFCAB10 EFCAB11 EFCAB12 EFCAB13 EFCAB14 EFCAB6
EFCAB7 EFEMP1 EFEMP2 EFHB EFHC1 EFHC2 EFHD1 EFHD2 EFL1 EFNA1 EFNA3 EFNA4 EFNA5 EFNB1 EFNB2 EFNB3 EFR3A EFR3B EFS EFTUD2 EGF EGFEM1P EGFL7 EGFR EGLN1
EGLN2 EGLN3 EGOT EGR1 EGR2 EGR3 EGR4 EHBP1L1 EHD1 EHD2 EHD3 EHD4 EHF EHHADH EHMT1 EI24 EID1 EID2 EID2B EID3 EIF1 EIF1AD EIF1AX EIF1AY EIF1B
EIF2A EIF2AK1 EIF2AK2 EIF2AK3 EIF2AK4 EIF2B1 EIF2B2 EIF2B3 EIF2B4 EIF2B5 EIF2D EIF2S1 EIF2S2 EIF2S3 EIF3A EIF3B EIF3C EIF3CL EIF3D EIF3E EIF3F EIF3G EIF3H EIF3I EIF3J
EIF3K EIF3L EIF3M EIF4A1 EIF4A2 EIF4A3 EIF4B EIF4E EIF4E1B EIF4E2 EIF4E3 EIF4EBP1 EIF4EBP2 EIF4EBP3 EIF4ENIF1 EIF4G1 EIF4G2 EIF4G3 EIF4H EIF5 EIF5A EIF5A2 EIF5B EIF6 ELAC1
ELAC2 ELAPOR1 ELAPOR2 ELAVL1 ELAVL2 ELAVL3 ELAVL4 ELF1 ELF3 ELF4 ELF5 ELFN2 ELK1 ELK3 ELK4 ELL ELL2 ELL3 ELMO1 ELMO2 ELMO3 ELMOD1 ELMOD2 ELMOD3 ELN
ELOF1 ELOVL1 ELOVL2 ELOVL3 ELOVL4 ELOVL5 ELOVL6 ELOVL7 ELP1 ELP2 ELP3 ELP4 ELP5 ELP6 ELSPBP1 EMB EMC1 EMC10 EMC2 EMC3 EMC4 EMC6 EMC7 EMC8 EMC9
EMD EME1 EME2 EMG1 EMID1 EMILIN2 EML1 EML2 EML3 EML4 EML5 EML6 EMP1 EMP2 EMP3 EMSY EMX1 EMX2 EN1 EN2 ENAH ENC1 ENDOD1 ENDOG ENDOV
ENGASE ENHO ENKD1 ENKUR ENO1 ENO1-AS1 ENO2 ENO3 ENO4 ENOPH1 ENOSF1 ENOX2 ENPP1 ENPP3 ENPP5 ENPP7 ENSA ENTPD1 ENTPD2 ENTPD3 ENTPD3-AS1 ENTPD4 ENTPD5 ENTPD6 ENTPD7
ENTPD8 ENTREP1 ENTREP3 ENY2 EOGT EOLA1 EOLA2 EOMES EP300 EP400 EP400P1 EPAS1 EPB41 EPB41L2 EPB41L4A EPB41L4A-AS1 EPB41L4B EPB41L5 EPB42 EPC1 EPC2 EPCAM EPCIP-AS1 EPDR1 EPG5
EPHA1 EPHA10 EPHA2 EPHA4 EPHA5 EPHA6 EPHA7 EPHB1 EPHB2 EPHB3 EPHB4 EPHB6 EPHX1 EPHX2 EPHX3 EPHX4 EPM2A EPM2AIP1 EPN1 EPN2 EPN3 EPO EPOP EPOR EPPIN
EPPIN-WFDC6 EPPK1 EPRS1 EPS15 EPS15L1 EPS8 EPS8L2 EPS8L3 EPSTI1 ERAL1 ERAP1 ERAP2 ERBB2 ERBB3 ERBB4 ERBIN ERC1 ERC2 ERCC1 ERCC2 ERCC3 ERCC4 ERCC5 ERCC6 ERCC6L
ERCC6L2 ERCC6L2-AS1 ERCC8 EREG ERF ERG28 ERGIC1 ERGIC2 ERGIC3 ERH ERI1 ERI2 ERI3 ERICH1 ERICH5 ERICH6 ERICH6B ERLEC1 ERLIN1 ERLIN2 ERMAP ERMARD ERMN ERMP1 ERN1
ERO1A ERO1B ERP29 ERP44 ERRFI1 ERV3-1 ERVFRD-1 ERVK13-1 ERVMER34-1 ESAM ESCO1 ESCO2 ESD ESF1 ESPL1 ESPN ESPNL ESPNP ESR1 ESR2 ESRG ESRP1 ESRP2 ESRRA ESRRG
ESS2 ESYT1 ESYT2 ESYT3 ETAA1 ETF1 ETFA ETFB ETFDH ETFRF1 ETHE1 ETNK1 ETNK2 ETNPPL ETS2 ETV1 ETV2 ETV3 ETV4 ETV5 ETV6 EVA1A EVA1B EVA1C EVC
EVC2 EVI2A EVI2B EVI5 EVI5L EVL EVX2 EWSR1 EXD1 EXD2 EXD3 EXO1 EXO5 EXOC1 EXOC2 EXOC3 EXOC3-AS1 EXOC3L1 EXOC3L4 EXOC4 EXOC5 EXOC6 EXOC6B EXOC7 EXOC8
EXOG EXOSC1 EXOSC10 EXOSC2 EXOSC3 EXOSC4 EXOSC5 EXOSC6 EXOSC7 EXOSC8 EXOSC9 EXPH5 EXT1 EXT2 EXTL1 EXTL2 EXTL3 EYA1 EYA2 EYA3 EYA4 EZH1 EZH2 EZR F10
F11 F11R F12 F2 F2R F2RL1 F2RL2 F2RL3 F3 F5 F7 F8 F8A1 F8A2 F8A3 F9 FA2H FAAH FAAP100 FAAP20 FAAP24 FABP1 FABP3 FABP5 FABP5P3
FABP6 FADD FADS1 FADS2 FADS3 FAF1 FAF2 FAH FAHD1 FAHD2A FAHD2B FAIM FAIM2 FAM107A FAM110A FAM110B FAM110C FAM111A FAM111B FAM114A1 FAM114A2 FAM117A FAM117B FAM120A FAM120AOS
FAM120B FAM120C FAM124A FAM124B FAM131A FAM131B FAM131C FAM133A FAM133B FAM135A FAM135B FAM138A FAM138B FAM138C FAM138D FAM138E FAM138F FAM13A FAM13B FAM13C FAM149A FAM149B1 FAM151B FAM153CP FAM156A
FAM157A FAM157B FAM161A FAM161B FAM162A FAM167A FAM167A-AS1 FAM167B FAM168A FAM168B FAM169A FAM171A1 FAM171A2 FAM171B FAM174A FAM174C FAM177A1 FAM180A FAM181B FAM182B FAM184A FAM184B FAM185A FAM186A FAM186B
FAM187B FAM193B FAM194C FAM197Y2 FAM199X FAM201A FAM204A FAM20A FAM20B FAM20C FAM215A FAM216A FAM217B FAM218A FAM219A FAM219B FAM220A FAM221A FAM221B FAM222A FAM222B FAM224A FAM224B FAM225A FAM225B
FAM227B FAM229B FAM234A FAM234B FAM241A FAM241B FAM24A FAM24B FAM24B-CUZD1 FAM27B FAM27C FAM32A FAM3A FAM3C FAM43A FAM43B FAM47E FAM47E-STBD1 FAM50A FAM50B FAM53A FAM53B FAM53C FAM66A FAM66B
FAM66C FAM66D FAM66E FAM76A FAM76B FAM78A FAM78B FAM81A FAM81B FAM86B1 FAM86B2 FAM86C1P FAM86C2P FAM86DP FAM86EP FAM86FP FAM86HP FAM89A FAM89B FAM8A1 FAM90A1 FAM90A25P FAM91A1 FAM95B1 FAN1
FANCA FANCB FANCC FANCD2 FANCE FANCF FANCG FANCI FANCL FANCM FANK1 FAP FAR1 FARP1 FARP2 FARS2 FARSA FARSB FAS FAS-AS1 FASN FASTK FASTKD1 FASTKD2 FASTKD3
FASTKD5 FAT1 FAT4 FAU FAXC FAXDC2 FBF1 FBH1 FBL FBLIM1 FBLL1 FBLN1 FBLN2 FBLN7 FBN1 FBN2 FBN3 FBP1 FBXL12 FBXL13 FBXL14 FBXL15 FBXL17 FBXL18 FBXL19
FBXL19-AS1 FBXL2 FBXL20 FBXL22 FBXL3 FBXL4 FBXL5 FBXL6 FBXL7 FBXL8 FBXL9P FBXO10 FBXO11 FBXO15 FBXO16 FBXO17 FBXO2 FBXO21 FBXO22 FBXO24 FBXO25 FBXO27 FBXO28 FBXO3 FBXO30
FBXO31 FBXO32 FBXO33 FBXO34 FBXO36 FBXO38 FBXO39 FBXO4 FBXO40 FBXO41 FBXO42 FBXO43 FBXO44 FBXO45 FBXO46 FBXO47 FBXO48 FBXO5 FBXO6 FBXO7 FBXO8 FBXO9 FBXW10 FBXW10B FBXW11
FBXW2 FBXW4 FBXW5 FBXW7 FBXW8 FBXW9 FCF1 FCGR2A FCGR2B FCGR3A FCGRT FCHO1 FCHO2 FCHSD1 FCHSD2 FCN1 FCRLA FCRLB FCSK FDFT1 FDPS FDX1 FDX2 FDXACB1 FDXR
FECH FEM1A FEM1B FEM1C FEN1 FER FER1L4 FER1L6-AS1 FERMT1 FERMT2 FERMT3 FERRY3 FES FEV FEZ1 FEZ2 FEZF1 FFAR1 FFAR2 FFAR3 FFAR4 FGA FGB FGD1 FGD2
FGD3 FGD4 FGD6 FGF1 FGF10 FGF11 FGF12 FGF13 FGF14 FGF14-IT1 FGF18 FGF19 FGF2 FGF20 FGF21 FGF22 FGF23 FGF5 FGF7 FGF7P3 FGF7P6 FGF8 FGF9 FGFBP3 FGFR1
FGFR1OP2 FGFR2 FGFR3 FGFR4 FGFRL1 FGG FGGY FGL1 FH FHAD1 FHIP1A FHIP1B FHIP2A FHIP2B FHIT FHL2 FHL3 FHOD1 FHOD3 FIBCD1 FIBIN FIBP FICD FIG4 FIGLA
FIGN FIGNL1 FIMP1 FIP1L1 FIRRM FIS1 FITM2 FIZ1 FJX1 FKBP10 FKBP11 FKBP14 FKBP15 FKBP1A FKBP1A-SDCBP2 FKBP1B FKBP2 FKBP3 FKBP4 FKBP5 FKBP7 FKBP8 FKBP9 FKBPL FKRP
FKTN FLACC1 FLAD1 FLCN FLI1 FLII FLJ13224 FLJ16779 FLJ21408 FLJ22184 FLJ25758 FLJ30679 FLJ33534 FLJ36000 FLJ36777 FLJ37035 FLJ37201 FLJ39080 FLJ42351 FLJ42393 FLJ42627 FLJ44511 FLJ45079 FLJ45513 FLNA
FLNB FLNC FLOT1 FLOT2 FLRT2 FLRT3 FLT1 FLT3 FLT3LG FLVCR1 FLVCR1-DT FLVCR2 FLYWCH1 FLYWCH2 FMC1 FMN1 FMN2 FMNL1 FMNL2 FMNL3 FMO4 FMO5 FMO9P FMR1 FMR1NB
FN1 FN3K FN3KRP FNBP1 FNBP1L FNBP4 FNDC1 FNDC11 FNDC3A FNDC3B FNDC4 FNDC5 FNDC8 FNIP1 FNIP2 FNTA FNTB FOCAD FOS FOSB FOSL1 FOSL2 FOXA1 FOXA2 FOXA3
FOXB1 FOXB2 FOXC1 FOXC2 FOXD1 FOXD2 FOXD3 FOXD4 FOXD4L1 FOXD4L3 FOXD4L4 FOXD4L5 FOXD4L6 FOXE1 FOXE3 FOXG1 FOXH1 FOXI1 FOXI2 FOXI3 FOXJ1 FOXJ2 FOXJ3 FOXK1 FOXK2
FOXL1 FOXL2 FOXL2NB FOXM1 FOXN1 FOXN2 FOXN3 FOXN4 FOXO1 FOXO3 FOXO4 FOXP1 FOXP2 FOXP4 FOXQ1 FOXRED1 FOXRED2 FOXS1 FPGS FPGT FPGT-TNNI3K FPR1 FPR3 FRA10AC1 FRAS1
FRAT1 FRAT2 FREM1 FREM2 FREY1 FRG1 FRG1BP FRK FRMD3 FRMD5 FRMD6-AS1 FRMD7 FRMD8 FRMPD2 FRMPD4 FRRS1 FRRS1L FRS2 FRS3 FRY FRYL FRZB FSAF1 FSBP FSCB
FSCN1 FSD1 FSD1L FSD2 FSIP1 FSIP2 FST FSTL1 FSTL3 FSTL4 FSTL5 FTCDNL1 FTH1 FTL FTLP10 FTO FTSJ1 FTSJ3 FTX FUBP1 FUBP3 FUCA1 FUCA2 FUNDC1 FUNDC2
FURIN FUS FUT1 FUT2 FUT3 FUT4 FUT5 FUT8 FUT9 FUZ FXN FXR1 FXR2 FXYD1 FXYD2 FXYD3 FXYD4 FXYD5 FXYD6 FXYD6-FXYD2 FXYD7 FYB1 FYB2 FYCO1 FYN
FYTTD1 FZD1 FZD10 FZD2 FZD3 FZD4 FZD5 FZD6 FZD7 FZD8 FZD9 FZR1 G0S2 G2E3 G3BP1 G3BP2 G6PC1 G6PC3 G6PD GAA GAB1 GAB2 GAB3 GABARAP GABARAPL1
GABARAPL2 GABBR2 GABPA GABPB1 GABPB1-IT1 GABPB2 GABRA2 GABRA3 GABRA5 GABRB1 GABRB2 GABRB3 GABRD GABRE GABRG2 GABRQ GAD1 GAD2 GADD45A GADD45B GADD45G GADD45GIP1 GADL1 GAK GAL
GAL3ST1 GAL3ST2 GAL3ST4 GALC GALE GALK1 GALK2 GALM GALNS GALNT1 GALNT10 GALNT11 GALNT12 GALNT13 GALNT14 GALNT16 GALNT18 GALNT2 GALNT3 GALNT4 GALNT5 GALNT6 GALNT7 GALNT8 GALP
GALR2 GALR3 GALT GAMT GAN GANAB GANC GAP43 GAPDH GAPDHS GAPVD1 GAR1 GAREM1 GAREM2 GARIN1A GARIN1B GARIN2 GARIN3 GARIN5A GARIN5B GARRE1 GARS1 GART GAS1 GAS2L1
GAS2L3 GAS5 GAS6 GAS7 GASK1A GASK1B GAST GATA1 GATA3 GATA4 GATA6 GATAD1 GATAD2A GATAD2B GATB GATC GATD1 GATD3 GATM GBA1 GBA1LP GBA2 GBE1 GBF1 GBGT1
GBP1 GBP1P1 GBP2 GBP3 GBP4 GBP5 GBP6 GBP7 GBX1 GBX2 GCA GCAT GCC1 GCC2 GCDH GCFC2 GCG GCH1 GCHFR GCKR GCLC GCLM GCM2 GCN1 GCNT1
GCNT2 GCNT3 GCOM1 GCSH GDAP1 GDAP1L1 GDAP2 GDE1 GDF1 GDF11 GDF15 GDF2 GDF5 GDF7 GDF9 GDI1 GDI2 GDNF GDPD1 GDPD2 GDPD3 GDPD4 GDPD5 GDPGP1 GEM
GEMIN2 GEMIN4 GEMIN5 GEMIN6 GEMIN7 GEMIN8 GEMIN8P4 GEN1 GET3 GET4 GFAP GFER GFI1 GFI1B GFM1 GFM2 GFOD1 GFOD2 GFPT1 GFPT2 GFRA1 GFRA2 GFRA3 GFRAL GGA1
GGA2 GGA3 GGACT GGCT GGCX GGH GGN GGNBP1 GGNBP2 GGPS1 GGT1 GGT3P GGT5 GGT7 GGT8P GGTLC2 GH1 GH2 GHDC GHITM GHR GHRL GHRLOS GHSR GID4
GID8 GIGYF2 GIMAP2 GIMAP4 GIMAP5 GIN1 GINM1 GINS1 GINS2 GINS3 GINS4 GIPC1 GIPC2 GIPC3 GIPR GIT1 GIT2 GJA1 GJA10 GJA9 GJA9-MYCBP GJB3 GJB4 GJB5 GJC1
GJC3 GJD2 GJD3 GJD4 GK GK5 GKAP1 GLA GLB1 GLB1L GLB1L2 GLB1L3 GLCCI1 GLCE GLDC GLDN GLE1 GLG1 GLI1 GLI3 GLI4 GLIPR1 GLIPR1L1 GLIPR1L2 GLIPR2
GLIS1 GLIS2 GLIS3 GLMN GLMP GLO1 GLOD4 GLOD5 GLRA1 GLRA2 GLRA3 GLRX GLRX2 GLRX3 GLRX5 GLS GLS2 GLT6D1 GLT8D1 GLTP GLTPD2 GLUD1 GLUD2 GLUL GLYATL1
GLYCTK GLYR1 GM2A GMCL1 GMCL2 GMDS GMEB1 GMEB2 GMFB GMFG GMIP GMNC GMNN GMPPA GMPPB GMPR GMPR2 GMPS GNA11 GNA12 GNA13 GNAI1 GNAI2 GNAI3 GNAL
GNAO1 GNAO1-AS1 GNAQ GNAS GNAS-AS1 GNAT1 GNAT2 GNAZ GNB1 GNB1L GNB2 GNB4 GNG10 GNG11 GNG12 GNG13 GNG3 GNG4 GNG5 GNG7 GNG8 GNGT2 GNL2 GNL3 GNL3L
GNLY GNMT GNPAT GNPDA1 GNPDA2 GNPNAT1 GNPTAB GNPTG GNRH1 GNRHR2 GNS GOLGA1 GOLGA2 GOLGA3 GOLGA4 GOLGA5 GOLGA6A GOLGA6B GOLGA6C GOLGA6D GOLGA6L1 GOLGA6L10 GOLGA6L5P GOLGA6L6 GOLGA6L9
GOLGA7 GOLGA7B GOLGA8A GOLGA8B GOLGA8IP GOLGB1 GOLIM4 GOLM1 GOLM2 GOLPH3 GOLPH3L GOLT1A GOLT1B GON4L GON7 GOPC GORAB GORASP1 GORASP2 GOSR1 GOSR2 GOT1 GOT2 GP1BB GP5
GP6 GPAA1 GPALPP1 GPAM GPAT3 GPAT4 GPATCH1 GPATCH11 GPATCH2 GPATCH2L GPATCH3 GPATCH4 GPATCH8 GPBP1 GPBP1L1 GPC1 GPC2 GPC3 GPC4 GPC5 GPC6 GPCPD1 GPD1L GPD2 GPER1
GPHN GPHRA GPHRB GPI GPKOW GPM6A GPM6B GPN1 GPN2 GPN3 GPNMB GPR107 GPR108 GPR132 GPR137 GPR137C GPR139 GPR142 GPR146 GPR148 GPR149 GPR150 GPR152 GPR153 GPR155
GPR157 GPR158 GPR160 GPR161 GPR171 GPR173 GPR174 GPR176 GPR18 GPR180 GPR183 GPR19 GPR20 GPR3 GPR32 GPR34 GPR35 GPR37 GPR37L1 GPR39 GPR4 GPR55 GPR6 GPR61 GPR62
GPR63 GPR65 GPR68 GPR75 GPR75-ASB3 GPR78 GPR85 GPR87 GPR88 GPRASP1 GPRASP2 GPRASP3 GPRC5A GPRC5B GPRC5C GPRIN1 GPRIN2 GPS1 GPS2 GPSM1 GPSM2 GPT GPT2 GPX1 GPX2
GPX3 GPX4 GPX5 GPX7 GPX8 GRAMD1A GRAMD1C GRAMD2A GRAMD2B GRAMD4 GRAP2 GRB10 GRB14 GRB2 GRB7 GREB1 GREB1L GREM1 GRHL1 GRHL2 GRHL3 GRHPR GRIA1 GRIA2 GRIA3
GRIA4 GRID1 GRID2 GRIK1 GRIK2 GRIK3 GRIK4 GRIK5 GRIN1 GRIN2A GRIN2B GRIN2D GRIN3A GRIN3B GRINA GRIPAP1 GRK2 GRK3 GRK4 GRK5 GRK6 GRM1 GRM2 GRM3 GRM4
GRM6 GRM7 GRM8 GRN GRPEL1 GRPEL2 GRPR GRSF1 GRTP1 GRWD1 GRXCR1 GSAP GSC GSDMB GSDMD GSDME GSE1 GSG1 GSK3A GSK3B GSN GSPT1 GSPT2 GSR GSS
GSTA3 GSTA4 GSTCD GSTK1 GSTM2 GSTM3 GSTM4 GSTO1 GSTO2 GSTP1 GSTT1 GSTT2 GSTT2B GSTZ1 GSX1 GSX2 GTF2A1 GTF2A2 GTF2B GTF2E1 GTF2E2 GTF2F1 GTF2F2 GTF2H1 GTF2H2
GTF2H2B GTF2H2C GTF2H2C_2 GTF2H3 GTF2H4 GTF2H5 GTF2I GTF2IP1 GTF2IRD1 GTF2IRD2 GTF2IRD2B GTF3A GTF3C1 GTF3C2 GTF3C3 GTF3C4 GTF3C5 GTF3C6 GTPBP1 GTPBP10 GTPBP2 GTPBP3 GTPBP4 GTPBP8 GTSE1
GTSE1-DT GTSF1 GTSF1L GUCA1A GUCA1B GUCA1C GUCA2A GUCD1 GUCY1A1 GUCY1A2 GUCY1B1 GUCY1B2 GUCY2C GUCY2D GUCY2EP GUF1 GUK1 GULP1 GUSB GUSBP1 GUSBP11 GUSBP2 GUSBP3 GUSBP4 GUSBP5
GUSBP9 GXYLT1 GXYLT2 GYG1 GYPA GYPB GYPC GYPE GYS1 GZF1 GZMB GZMH GZMM H1-0 H1-1 H1-10 H1-10-AS1 H1-2 H1-3 H1-4 H1-5 H1-8 H1-9P H19 H2AB1
H2AB2 H2AB3 H2AC1 H2AC11 H2AC12 H2AC13 H2AC14 H2AC15 H2AC16 H2AC17 H2AC18 H2AC19 H2AC20 H2AC21 H2AC25 H2AC2P H2AC4 H2AC6 H2AC7 H2AC8 H2AJ H2AP H2AX H2AZ1 H2AZ2
H2BC1 H2BC10 H2BC11 H2BC12 H2BC13 H2BC14 H2BC15 H2BC17 H2BC18 H2BC20P H2BC21 H2BC26 H2BC3 H2BC4 H2BC5 H2BC6 H2BC7 H2BC8 H2BC9 H2BP1 H3-3A H3-3B H3-4 H3C1 H3C10
